mianserin resistant WBPhenotype:0001604
Caenorhabditis elegans, WormEnrichr library Phenotypes WormBase 2018

Set type: genes associated with a phenotype

Genes (12):
- clk-1 (NADPH-dependent 3-demethoxyubiquinone 3-hydroxylase, mitochondrial)
- daf-16 (Forkhead box protein O)
- daf-2 (Insulin-like receptor subunit beta;Protein kinase domain-containing protein;receptor protein-tyrosine kinase)
- eat-2 (Neuronal acetylcholine receptor subunit eat-2)
- mod-5 (Transporter)
- R13H8.3 (ncRNA)
- R13H8.5 (ncRNA)
- ser-3 (G-protein coupled receptors family 1 profile domain-containing protein)
- ser-4 (G-protein coupled receptors family 1 profile domain-containing protein)
- teg-4 (Splicing factor 3B subunit 3)
- tph-1 (Biopterin-dependent aromatic amino acid hydroxylase family profile domain-containing protein)
- ZK1290.18 (ncRNA)
